Organism: Mus musculus
Source: miEAA, miRWalk GO mature

microRNAs (6):
- mmu-miR-124-3p
- mmu-miR-190a-5p
- mmu-miR-9-5p
- mmu-miR-425-5p
- mmu-miR-324-3p
- mmu-miR-24-3p

microRNA set: GO0032794 gtpase activating protein binding
